Organism: Rattus norvegicus
Source: Gene Ontology annotations
Aspect: biological process
Evidence codes: IBA biological aspect of ancestor; IDA direct assay; IEA electronic annotation; ISO sequence orthology; ISS sequence or structural similarity

Genes annotated directly (9):
- Alox12b (arachidonate 12-lipoxygenase, 12R type): involved in, IDA PMID:23382512; IBA; IEA
- Gstm1 (glutathione S-transferase mu 1): involved in, ISS; ISO
- Aloxe3 (arachidonate epidermal lipoxygenase 3): involved in, IDA PMID:23382512; IBA; IEA; ISO
- Alox15b (arachidonate 15-lipoxygenase, type B): involved in, IDA PMID:23382512; IBA
- Alox12 (arachidonate 12-lipoxygenase, 12S type): involved in, IDA PMID:23382512
- Alox15 (arachidonate 15-lipoxygenase): involved in, IDA PMID:15123652; IDA PMID:23382512
- Gstm7 (glutathione S-transferase, mu 7): involved in, IEA
- Gstp1 (glutathione S-transferase pi 1): involved in, ISS; IEA; ISO
- Gstm2 (glutathione S-transferase mu 2): involved in, ISS; ISO

GO term: hepoxilin biosynthetic process
The chemical reactions and pathways resulting in the formation of hepoxilins, a class of bioactive icosanoids with roles in the regulation of cell physiology.
Identifier: GO:0051122
Synonyms: hepoxilin anabolism; hepoxilin biosynthesis; hepoxilin formation; hepoxilin synthesis
Parent terms: is a long-chain fatty acid biosynthetic process
